Set: cd40l
Species: Homo sapiens
Database: Harmonizome dataset GeneRIF Biological Term Annotations
Set type: biological term
Association: gene-biological term associations from literature-supported statements describing functions of genes
Measurement: association by literature curation

Genes (64):
- APOBEC3G (apolipoprotein B mRNA editing enzyme catalytic subunit 3G)
- BAX (BCL2 associated X, apoptosis regulator)
- C3 (complement C3)
- CCL2 (C-C motif chemokine ligand 2)
- CCL22 (C-C motif chemokine ligand 22)
- CCR5 (C-C motif chemokine receptor 5)
- CD19 (CD19 molecule)
- CD28 (CD28 molecule)
- CD36 (CD36 molecule (CD36 blood group))
- CD40 (CD40 molecule)
- CD40LG (CD40 ligand)
- CD86 (CD86 molecule)
- CXCR5 (C-X-C motif chemokine receptor 5)
- CYBB (cytochrome b-245 beta chain)
- EGF (epidermal growth factor)
- EGR1 (early growth response 1)
- F10 (coagulation factor X)
- F3 (coagulation factor III, tissue factor)
- FCGR2A (Fc gamma receptor IIa)
- FLT3LG (fms related receptor tyrosine kinase 3 ligand)
- G6PD (glucose-6-phosphate dehydrogenase)
- HMMR (hyaluronan mediated motility receptor)
- IFNG (interferon gamma)
- IKBKB (inhibitor of nuclear factor kappa B kinase subunit beta)
- IL10 (interleukin 10)
- IL12A (interleukin 12A)
- IL12B (interleukin 12B)
- IL13 (interleukin 13)
- IL15 (interleukin 15)
- IL2 (interleukin 2)
- IL21 (interleukin 21)
- IL4 (interleukin 4)
- IL6 (interleukin 6)
- ITGA2B (integrin subunit alpha 2b)
- ITGAM (integrin subunit alpha M)
- ITGB1 (integrin subunit beta 1)
- ITGB3 (integrin subunit beta 3)
- MAP3K14 (mitogen-activated protein kinase kinase kinase 14)
- MAPK1 (mitogen-activated protein kinase 1)
- MIR146A (microRNA 146a)
- MMP2 (matrix metallopeptidase 2)
- NFATC2 (nuclear factor of activated T cells 2)
- NFIL3 (nuclear factor, interleukin 3 regulated)
- NFKB1 (nuclear factor kappa B subunit 1)
- OSM (oncostatin M)
- OSMR (oncostatin M receptor)
- PRKCB (protein kinase C beta)
- PRKCZ (protein kinase C zeta)
- PTBP1 (polypyrimidine tract binding protein 1)
- PTGS2 (prostaglandin-endoperoxide synthase 2)
- PTK2 (protein tyrosine kinase 2)
- RAC1 (Rac family small GTPase 1)
- SELP (selectin P)
- SNAP23 (synaptosome associated protein 23)
- STAT3 (signal transducer and activator of transcription 3)
- TLR2 (toll like receptor 2)
- TLR4 (toll like receptor 4)
- TNF (tumor necrosis factor)
- TNFSF11 (TNF superfamily member 11)
- TNFSF13 (TNF superfamily member 13)
- TNFSF13B (TNF superfamily member 13b)
- TRAF3 (TNF receptor associated factor 3)
- VEGFA (vascular endothelial growth factor A)
- VWF (von Willebrand factor)
